Organism: Mus musculus
Source: DoRothEA, low-confidence levels D and E
Confidence scale: A (highest, curated) to E (lowest, predicted from motifs or co-expression)

Confidence E, positive mode of regulation (746):
Tprkb, Ntan1, Zcchc8, Gps2, Gypa, Tusc1, Dhx32, Atg16l1, Focad, Tox2, Dut, Slc30a5, Sag, Vps13d, Mucl3, Mitf, Zfp60, Mecom, Taf5, Amtn, Spata7, Zfp941, Prkci, Csnk2a2, Prr14,
Ifna13, Mllt10, Tab1, Zfp637, Dnase2b, Trap1, Idh3a, Jmjd1c, Ucp3, Pde3a, Cstdc6, Il18, Tas2r106, Sh3pxd2a, Atp2c1, Prdm9, Map4k4, Ctnnd2, Ccdc150, Dhrs7b, Tmed5, Or5h22, Avil, Lrriq1, Skic2,
Chmp4c, Tcof1, Ifitm6, Mgst1, Daxx, Hnrnpul2, Vav3, Atxn7, Rbm22, Fgfbp3, Lig4, Ltv1, Mast2, Ifitm1, Ryk, Cyth3, Poglut1, Nedd1, Dmrta2, Ppme1, Lrrc37a, Phf11a, Ephb2, Or5b12, Sacs,
Tmem88, Or4a73, Morc2b, Uri1, Smim13, Gphr, Bmi1, Nol9, Cdk8, Zfp595, Acyp1, Zfp738, Ube2g2, Zfp607a, Nckap5l, Zfp518b, Nudt5, Zfp213, Pde4b, Bfar, Szt2, Rbm48, Rpp38, Zfp626, Ifna15,
Supt7l, Sult5a1, Arih2, Vapb, Akap19, Minpp1, Trmt9b, Ttc13, Met, Tbc1d5, Tas2r113, Zkscan5, Nup42, Smg5, Myh15, Tipin, Poldip3, Fam3b, Slc5a6, Zfy2, Lancl2, Irgq, Casp1, Timm21, Spindoc,
Obi1, Ttyh1, Epb41l5, Hikeshi, Bod1, Tubgcp4, Ifnab, Dna2, Dmbx1, 9130401M01Rik, Ccdc126, Dcph1, Rbak, Gnpat, Zfp84, Zfp449, Camta2, Fastkd1, Herc3, Prkd3, Spast, Rmc1, Ifitm3, Bricd5, Efnb3,
Tek, Creb5, Mtrf1, Ifna11, Eif2b4, Mtmr9, Pcdhb15, Or6k4, Carnmt1, Klhl36, Cgn, Ifna6, Ppig, Tas2r114, Sgms1, Fastkd3, Ubxn2b, Tubd1, Ank3, Stfa3, Ifna2, Cnep1r1, Specc1l, Rnaseh2c, Hp1bp3,
Slco1a5, Tmem81, Med10, Erich2, Zfp202, Ppid, Rab28, Zfp623, Zfp473, Mettl4, Rasgrp1, Krtcap2, Ubr4, Bub3, Rpp21, Rab11a, Fbxo9, Zfp850, Dipk1b, Nek9, Lyg1, Cep162, Mapre2, Uba3, Ube2q1,
Zbtb26, Zfp879, Insc, Lox, Chd9, Uimc1, Serpinf1, Synj2bp, Rap1a, Arhgef10l, Crlf3, Or8u8, Nme9, Mtfr1, Dnajc16, Tlk1, Ugt8a, Ilkap, Taf4, Mff, Or2a51, Skil, Tti2, Zfp746, Tepsin,
Pum2, Dse, Scnm1, Sgk3, Pcgf1, Dcaf5, 2310057M21Rik, Zfp800, Klc2, Cul3, Lypla1, Adam29, Ptprf, Chchd4, Snx27, Lpcat1, Srsf4, Kcnmb2, Aida, Fnta, Ms4a8a, Dpagt1, Timeless, Or2a57, Nap1l1,
Rps6kb1, Gatc, Rap1gds1, Cpa3, Uvrag, Stx2, Ggps1, Phf11d, Sec61a2, Cabs1, Zfr, Homez, Clk4, Ibtk, Ifna12, Sptbn1, Ntrk3, Csta3, Ccdc88a, Sorbs2, Usp39, Ncbp2, Ccdc30, Smn1, Atg4a,
Csrnp2, Blmh, Mterf4, Abcg1, Fkbp3, Mypop, Lpgat1, Maskbp3, Olah, Fbh1, Slc35b3, Gtf3a, Rapgef5, Naxd, Tex30, Gpc6, Amfr, Fndc7, Bace1, Galnt13, Scamp1, Ifna9, Iqcb1, Nrf1, Tas2r116,
Marchf4, Lims2, Ifna4, Ube2d1, Entpd6, Git1, Dock7, Kcnma1, Abhd5, Rprd1a, Man2b1, E2f6, Kcne1, Steap2, Dchs2, Styxl1, Ankrd13b, Or4a80, Cdc26, AU015836, Adgra3, Sumo2, Akr7a5, Nsd2, Atg4a-ps,
Cog6, Zfp143, Ralgds, Stfa1, Cidec, Msantd2, Zfp462, Tspan17, Cdadc1, Ppp2r3c, Zfp553, Crygs, Hacd1, E2f5, Vps72, Zfp322a, Slc22a21, Asb3, Fryl, Rslcan18, Tas2r107, Pwwp2a, Tas2r105, Ttbk2, Ostn,
Htr4, Slco1a4, Csf1r, Gpc5, Sft2d1, Dedd, Dph3, Tor1a, Selplg, Lta4h, Fundc2, Plekhn1, Zfp457, Ctnnbl1, Ppp2r5b, Mterf3, Ikbip, Ifna5, Kmt2e, Mtif3, Rsad1, Rapgef2, Ankhd1, Elmo2, Ankrd28,
Cdc25c, Zfp422, Epb41l3, Trim37, Stfa2, Ifna16, Xpot, Srsf6, Thap12, Vgll2, Or5h18, Mrpl50, Ints15, Or10h28, Lyrm2, Scrn3, Tmem126b, Nol11, Rwdd4a, Mb, Tuba3a, Zswim7, Ankrd49, Slco1a1, Tpte,
Knstrn, Nup214, Bnc2, Nxf1, Lca5l, Stx1a, Tshb, Or5ac17, Cul2, Zc3h14, Atg12, Tmx3, Prkar1a, Ifna1, Or5ac20, Kctd3, Gtf2e2, Hsp90ab1, Ndufaf7, Taf8, Pde4d, Cant1, Rmp64, Utp6, Kank4,
Sprr3, Tor1b, Dcun1d4, Ercc4, Sp8, Kctd6, Scrn2, Zfp286, Gtf2h2, Entr1, Slco6c1, Cdc42bpa, Afdn, Traf5, Mkks, Morc2a, B230219D22Rik, Jpt2, Ubr3, Tas2r140, Bmpr1b, Thada, Nol8, Zscan22, Erg,
Pou6f2, Nrdc, Or5ac16, Naa20, Ttc21b, Appl2, Herc4, Or5h17, Pkp4, Smc6, Eif2b1, Mus81, Eps15, Socs4, Map4k3, Cnih4, Wdr5, Mapk8, Treml4, Msl1, Prodh2, Prr27, Edem3, Dmxl1, Or5h23,
Ptp4a1, Ubqln4, Pogk, Mtnap1, Mettl5, Csta2, Srsf7, Tas2r110, Rab29, Ifitm2, Zbtb35, Mstn, Taok3, Hspbap1, D030056L22Rik, Rnf14, Papola, Nap1l3, Cdh4, Prkra, Cep104, Mark3, Ankrd54, Dcaf17, Agap2,
Map4, Ap3s2, Or4a39, Snrnp70, Sfmbt1, Mbd3l2, Dnajc9, Tas2r129, Tas2r115, Tbc1d20, Cstdc4, Prss38, Myo1f, Senp8, Gpa33, Actl6a, Pomt2, Slpi, Armc8, Atxn7l3, Ppp2r3a, Rufy1, Thap1, Cstdc5, Pnpt1,
Ugt2a1, Atg4c, Zfy1, Nbas, Or2a20, Or4a78, Zfp558, Ddx55, Stac3, Eif4enif1, Or5h19, Pdcd2, Fbxo38, Fam120a, Or5h26, Siglecg, Hspa1b, Masp1, Mtm1, Nf1, Krtap5-2, Purb, Fam216a, Hmgcs2, Zfand6,
Wrap53, Gja6, Rab22a, Tex15, Tmem183a, Entrep3, Supv3l1, Nus1, Senp3, Trappc2l, Pnpla6, Or5b12b, Hyls1, Crls1, Mettl15, Zfp438, Cbfa2t2, Zng1, Csgalnact1, Rnf215, Cyp7a1, Plcb1, Mrtfa, Sesn3, Lepr,
Prim2, Krcc1, Fat4, Srsf5, Edrf1, Ifna14, Trappc3, Gabrr2, Zfp146, Gon4l, Acsl5, Apc, Tas2r123, Kcnab1, Zfp354b, Elapor2, Nln, Slc22a5, Ado, Eri1, St7, Slc25a19, Plcb4, Zfp953, Tial1,
Cep95, Ankrd13d, Cse1l, Slco1a6, Ptprr, Armcx6, Exoc6b, Sugt1, Yy1, Epgn, Gkap1, Zcchc10, Wdr72, Slco6d1, Sh3d19, Pms1, Shmt1, Spry1, Rcan1, Ifna7, Cab39, Tbpl1, Cdk13, Pcdh11x, Or6c3,
Ube2f, Ddx52, Zfp607b, 1700102P08Rik, Zfp59, Prrc2c, Zc3h11a, Usp45, Thpo, Stfa2l1, Ints8, Dnaaf2, Eif4g1, Prc1, Cops7b, Gopc, Spg21, Gon7, Magi1, Bid, Frem1, Hira, Itgam, Itgae, Colgalt1,
Zfx, Sltm, Zfp105, Nif3l1, Rnasel, Mansc1, Tas2r125, Csta1, Ctps1, Kif3a, Alg1, Trnt1, Nek1, Dop1a, Cops5, Pds5a, Ndufaf4, Chrm3, Zfp652, Myh10, Arrdc5, Or5h25, Parp6, Golga7, Isy1,
Tasor, Jmy, Uggt2, Serinc3, Anapc7, Ago1, Zmym2, Ddx20, Tnks, Tas2r104, Dcc, Tas2r117, Hspa1a, Dnal1, Setx, Haus6, Mis12, Itgb3bp, Cfap20dc, Tacc2, Or5ac19, Exd2, Ngly1, Zcchc9, Phf11c,
Palld, Slc35g2, Bcl2l13, Prkag2, Hpf1, Emb, Zscan21, Zmpste24, Rwdd3, Klrk1, Saxo6, Stxbp3, Asnsd1, Atad5, Smim10l1, Ttl, Tmem150a, Tas2r109, Zfp638, Igsf10, Adgb, Zfp1, Pax7, Mei1, Mageb18,
Bhlhe22, Pacc1, Sycp2, Nrxn1, Vps35, Zdhhc16, Ankrd33, Tas2r103, Spata13, Kdm6a, Oit3, Phf11b, Rbm17, Cpeb4, Flii, Snx14, Rubcnl, H6pd, Tdrd5, Kcnt2, Ifitm7

Transcription factor: Zfp354a (zinc finger protein 354A)
